Organism: Homo sapiens
Source: Harmonizome dataset HMDB Metabolites of Enzymes
Set type: metabolite
Association: protein-metabolite associations by manual literature curation
Measurement: association by literature curation

Genes (34):
APOC3, APOE, LIPA, MOGAT1, CPT2, APOB, MGLL, LIPG, CPT1B, LPL, MOGAT2, LIPE, APOA4, P4HB, APOA5, DGAT1, LIPC, DGAT2, PNLIPRP2, CPT1A, PNLIP, MOGAT3, CEL, APOA1, CD36,
MTTP, CETP, PNPLA3, SLC27A1, CES1, LIPF, PNLIPRP1, PLB1, PNPLA4

Gene list: TG(24:0/20:3n6/20:3(5Z,8Z,11Z))
Link: http://www.hmdb.ca/metabolites/HMDB47443
